Transcription factor: TSHZ3 (teashirt zinc finger homeobox 3)
Species: Homo sapiens
Database: ChEA3, ARCHS4 co-expression library
Content: the 300 genes whose expression follows the factor's most closely across public RNA-seq samples

Co-expressed genes (300):
TMEM178A, CTTNBP2, COL6A1, CDH11, TIMP2, MESP1, ADGRA2, COL6A3, COL1A1, COL6A2, CD248, PDGFRB, RCN3, PXDN, MMP2, EFEMP2, LTBP2, MRC2, LRP1, DDR2, FBN1, LOXL1, LOX, SH3PXD2A, CKAP4,
FSTL1, COL1A2, EMILIN1, COL5A1, MXRA8, PRRX1, PCOLCE, CLMP, FN1, ZNF469, CALD1, COL16A1, ANTXR1, THY1, SCN2A, TAGLN, MRGPRF, MMP14, PCDH18, SIRPA, EHD2, CCDC80, COL12A1, GREM1, NID2,
SPARC, COL3A1, CLIC4, PARVA, FRMD6, DKK3, GPR176, WNT5A, ADAMTS2, ZCCHC24, RUSC2, PLPPR2, LOXL2, ZYX, BGN, EVC, SERPINH1, SEPTIN11, WDFY3, RBFOX2, SNX18, CALU, NDST1, SCARF2, CAVIN1,
GPX8, FBLN5, SSC5D, MICAL2, MXRA7, VASN, GAS6, SLIT3, TGFBI, MYLK, KANK2, LPAR1, TWIST2, NID1, VCAN, ADAMTS1, DLC1, PAMR1, FOXF1, FBLN2, LTBP1, ITGBL1, ADAM33, JCAD, ISLR,
ALDH1L2, CDH13, CREB3L1, ASAP1, RECK, LMO3, MYL9, TH, TRAM2, ITGA11, ROBO2, THBS2, ACTN1, AFAP1, MXRA5, VEGFC, CTIF, TECPR2, FKBP10, TPM4, TFE3, LAMC1, BMPR2, ADAMTS12, FERMT2,
RTN4, CEMIP, IRAG1, COL5A2, DCHS1, ADAMTSL1, CRISPLD2, SNAI2, TLN1, SNTB2, ZMIZ1, WNT5B, ELAVL4, KCNH1, MRAS, PALLD, PODN, EXT1, NTM, PPP1R18, ANGPTL2, PIP5K1C, P3H3, LGALS1, HEG1,
ECM1, AKT3, TGFB1I1, PKD2, SGIP1, RPS6KA2, DENND5A, COL4A2, PDLIM7, ARHGEF17, ABL1, MFAP4, SCPEP1, KCNMA1, BNC2, FAM20C, ATP2B4, FAT4, SNRPB, IGFBP5, ARHGEF11, C1R, OLFML2B, IGF2R, PCDHGB5,
CDC42EP3, DAB2, NOTCH2, C5AR1, HSFY2, PHC2, LAMA4, TLR8, MFGE8, VIM, LAMA2, RAB23, BDKRB2, LRP10, LRRC17, DYSF, ENG, CEP170, NRP1, SKI, SYDE1, FBXL7, PLEKHO2, CPZ, GPC1,
SCN3B, GLT8D2, TRIO, CTHRC1, SNAP25, ANTXR2, AEBP1, LILRB3, IL1R1, ITGB1, LILRB2, FKBP9, KIRREL1, SULF1, EDNRA, NCAM1, ITGB5, TNC, POSTN, RAI14, VAMP8, PTK7, TLR4, TANC2, PHLDB1,
COL14A1, LAMB1, FOXD1, NFIX, GNAI2, RPS25, NUAK1, CLASP2, TP53I11, LAMB2, PALM2AKAP2, RBMS1, LARP6, IGFBP7, CYBRD1, RUNX1T1, PDE5A, TMTC1, MAP7D1, FGF5, GLT1D1, DACT1, DCN, CHPF2, ADAMTS5,
FOXL1, POFUT2, ECH1, SGCB, CAMSAP2, SLC25A5, CHRM2, SPI1, TBC1D2B, RPS3, RBFOX1, RPS18, QSOX1, CHST15, CHCHD2, OSCAR, DYNC1I2, TPM2, KCTD12, SORCS1, SASH1, PINK1, ABI3BP, FAM114A1, LATS2,
RPS6, FPR2, GASK1B, SPOCK1, SELENON, KCNC2, MAP4K4, PRRX2, TMEM47, PLOD1, NREP, ARHGEF40, NUMB, NFAM1, ADGRE3, TWSG1, ATOSB, PTGIS, RPL18, LILRA6, NCF2, NFATC4, PXDC1, SH3PXD2B, LRFN5
